Organism: Homo sapiens
Source: Harmonizome dataset GO Biological Process Annotations 2015
Set type: biological process

Genes (57):
BMP7, C2CD3, CITED1, COBL, CRIPTO, CTNNB1, DISP1, DLL1, EFNB1, EPB41L5, ERBB4, FGF10, FGFR2, FOXA2, FRAT1, FRS2, FZD5, GDF3, HOXD8, IHH, KDM6A, LHX1, LRP6, MEOX1, MEOX2,
MESP2, NANOG, NCKAP1, NODAL, NOTO, NRARP, OOEP, OTX2, PCSK6, PGAP1, PTCH1, RIPPLY1, RIPPLY2, SATB2, SHH, SIM2, SMAD1, SMAD2, SMAD3, SMAD4, SMAD5, SMAD6, STIL, TBX3, TBX6,
TBXT, TCF7L1, TFAP2A, WNT1, WNT5A, WNT7A, ZBTB16

Set: embryonic pattern specification
The process that results in the patterns of cell differentiation that will arise in an embryo. (Gene Ontology, GO_0009880)
Link: http://amigo.geneontology.org/amigo/term/GO:0009880
